GO term: regulation of radial pattern formation
Species: Arabidopsis thaliana
Database: Gene Ontology annotations
Description: Any process that modulates the rate, frequency or extent of radial pattern formation, the regionalization process that results in defined areas around a point in which specific types of cell differentiation will occur.
Identifier: GO:0090213
Parent terms: is a regulation of multicellular organismal process
Regulates: regulates radial pattern formation
Aspect: biological process
Evidence codes: IMP mutant phenotype

Genes annotated directly (2):
- GCT (RNA polymerase II transcription mediator): acts upstream of or within, IMP PMID:20023166
- CCT (RNA polymerase II transcription mediator): acts upstream of or within, IMP PMID:20023166
